Organism: Rattus norvegicus
Source: Gene Ontology annotations
Aspect: biological process
Evidence codes: IBA biological aspect of ancestor; IDA direct assay; IEA electronic annotation; ISO sequence orthology; ISS sequence or structural similarity; TAS traceable author statement

Genes annotated directly (15):
- Acad10 (acyl-CoA dehydrogenase family, member 10): involved in, IEA; ISO
- Acad11 (acyl-CoA dehydrogenase family, member 11): involved in, ISS; IEA; ISO
- Acadl (acyl-CoA dehydrogenase, long chain): acts upstream of or within, ISO
- Acadvl (acyl-CoA dehydrogenase, very long chain): acts upstream of or within, ISO
- Acot7 (acyl-CoA thioesterase 7): acts upstream of or within, ISO | involved in, IBA
- Acot8 (acyl-CoA thioesterase 8): involved in, IBA
- Acox1 (acyl-CoA oxidase 1): involved in, IEA; ISO
- Decr2 (2,4-dienoyl-CoA reductase 2): involved in, IEA
- Eci2 (enoyl-CoA delta isomerase 2): involved in, ISO
- Faah: involved in, IDA PMID:12734197; IDA PMID:17649977; IDA PMID:9122178; IBA; 2 more
- Lep (leptin): involved in, IDA PMID:12058043; IEA
- Lpin1 (lipin 1): involved in, ISO
- Lpin2 (lipin 2): involved in, IBA
- Pcca (propionyl-CoA carboxylase subunit alpha): involved in, TAS PMID:2745462
- Pccb (propionyl-CoA carboxylase subunit beta): involved in, TAS PMID:3464942; IEA

Further genes annotated to more specific terms (75):
- Slc25a17 (solute carrier family 25 member 17)
- Hadha (hydroxyacyl-CoA dehydrogenase trifunctional multienzyme complex subunit alpha)
- Ces1a (carboxylesterase 1A)
- Cyp4f40 (cytochrome P450, family 4, subfamily f, polypeptide 40)
- Pex7 (peroxisomal biogenesis factor 7)
- Pex13 (peroxisomal biogenesis factor 13)
- Ech1 (enoyl-CoA hydratase 1)
- Ces1f (carboxylesterase 1F)
- Crat (carnitine O-acetyltransferase)
- Ces1c (carboxylesterase 1C)
- Ces1dl1 (carboxylesterase 1D like 1)
- Aig1 (androgen-induced 1)
- Hadhb (hydroxyacyl-CoA dehydrogenase trifunctional multienzyme complex subunit beta)
- Acad8 (acyl-CoA dehydrogenase family, member 8)
- Fabp1
- Acads (acyl-CoA dehydrogenase short chain)
- Hao1 (hydroxyacid oxidase 1)
- Hsd17b10 (hydroxysteroid (17-beta) dehydrogenase 10)
- Acaa2 (acetyl-CoA acyltransferase 2)
- Mtln (mitoregulin)
- Abcd2 (ATP binding cassette subfamily D member 2)
- Echdc1 (ethylmalonyl-CoA decarboxylase 1)
- Crot (carnitine O-octanoyltransferase)
- Etfa (electron transfer flavoprotein subunit alpha)
- Etfb (electron transfer flavoprotein subunit beta)
- Cyp4f18 (cytochrome P450, family 4, subfamily f, polypeptide 18)
- Abcd1 (ATP binding cassette subfamily D member 1)
- Phyh (phytanoyl-CoA 2-hydroxylase)
- Ces1e (carboxylesterase 1E)
- Acox2 (acyl-CoA oxidase 2)
- Bdh2 (3-hydroxybutyrate dehydrogenase 2)
- Aldh1l2 (aldehyde dehydrogenase 1 family, member L2)
- Hacl2 (2-hydroxyacyl-CoA lyase 2)
- Ppara (peroxisome proliferator activated receptor alpha)
- Pex5 (peroxisomal biogenesis factor 5)
- Sesn2 (sestrin 2)
- Auh (AU RNA binding methylglutaconyl-CoA hydratase)
- Abcd3 (ATP binding cassette subfamily D member 3)
- Cpt1a (carnitine palmitoyltransferase 1A)
- Hsd17b4 (hydroxysteroid (17-beta) dehydrogenase 4)
- Lipe (lipase E, hormone sensitive type)
- Hacl1 (2-hydroxyacyl-CoA lyase 1)
- Echdc2 (enoyl CoA hydratase domain containing 2)
- Cyp4f1 (cytochrome P450, family 4, subfamily f, polypeptide 1)
- Cpt1b (carnitine palmitoyltransferase 1B)
- Acaa1b (acetyl-Coenzyme A acyltransferase 1B)
- Slc27a4 (solute carrier family 27 member 4)
- Acadm (acyl-CoA dehydrogenase medium chain)
- Abhd3 (abhydrolase domain containing 3, phospholipase)
- Adipoq (adiponectin, C1Q and collagen domain containing)
- Hadh (hydroxyacyl-CoA dehydrogenase)
- Decr1 (2,4-dienoyl-CoA reductase 1)
- Acox3 (acyl-CoA oxidase 3, pristanoyl)
- Acat1 (acetyl-CoA acetyltransferase 1)
- Pex2 (peroxisomal biogenesis factor 2)
- Ppard (peroxisome proliferator-activated receptor delta)
- Acoxl (acyl-CoA oxidase-like)
- Abhd1 (abhydrolase domain containing 1)
- Ehhadh (enoyl-CoA hydratase and 3-hydroxyacyl CoA dehydrogenase)
- Abhd2 (abhydrolase domain containing 2, acylglycerol lipase)
- Acadsb (acyl-CoA dehydrogenase, short/branched chain)
- Cpt2 (carnitine palmitoyltransferase 2)
- Eci1 (enoyl-CoA delta isomerase 1)
- Slc27a2 (solute carrier family 27 member 2)
- Fabp3
- Cyp4f4 (cytochrome P450, family 4, subfamily f, polypeptide 4)
- Scp2 (sterol carrier protein 2)
- Ces1d (carboxylesterase 1D)
- Ivd (isovaleryl-CoA dehydrogenase)
- Acaa1a (acetyl-CoA acyltransferase 1A)
- Cesl1 (carboxylesterase-like 1)
- Echs1 (enoyl-CoA hydratase, short chain 1)
- Gcdh (glutaryl-CoA dehydrogenase)
- Adtrp (androgen-dependent TFPI-regulating protein)
- Etfdh (electron transfer flavoprotein dehydrogenase)

GO term: fatty acid catabolic process
The chemical reactions and pathways resulting in the breakdown of a fatty acid, any of the aliphatic monocarboxylic acids that can be liberated by hydrolysis from naturally occurring fats and oils. Fatty acids are predominantly straight-chain acids of 4 to 24 carbon atoms, which may be saturated or unsaturated; branched fatty acids and hydroxy fatty acids also occur, and very long chain acids of over 30 carbons are found in waxes.
Identifier: GO:0009062
Synonyms: fatty acid breakdown; fatty acid catabolism; fatty acid degradation
Parent terms: is a fatty acid metabolic process; is a lipid catabolic process; is a monocarboxylic acid catabolic process
Child terms with annotated genes: fatty acid alpha-oxidation (6); fatty acid beta-oxidation (58); short-chain fatty acid catabolic process (9); long-chain fatty acid catabolic process (9); very long-chain fatty acid catabolic process (5); medium-chain fatty acid catabolic process (4)
